Organism: Danio rerio
Source: Alliance of Genome Resources disease annotations
Evidence codes: IEA electronic annotation

Associated genes (23):
- abca3b (ATP binding cassette subfamily A member 3b): implicated via orthology, IEA based on ABCA3 (Hsa)
- adcy9a (adenylate cyclase 9a): implicated via orthology, IEA based on ADCY9 (Hsa)
- cat (catalase): implicated via orthology, IEA based on CAT (Hsa)
- epas1a (endothelial PAS domain protein 1a): implicated via orthology, IEA based on Epas1 (Mmu)
- epas1b (endothelial PAS domain protein 1b): implicated via orthology, IEA based on Epas1 (Mmu)
- erf (Ets2 repressor factor): implicated via orthology, IEA based on ERF (Hsa)
- hbl1 (hexose-binding lectin 1): marker via orthology, IEA based on MBL2 (Hsa)
- hbl2 (hexose-binding lectin 2): marker via orthology, IEA based on MBL2 (Hsa)
- hbl4 (hexose-binding lectin 4): marker via orthology, IEA based on MBL2 (Hsa)
- hmox1a (heme oxygenase 1a): marker via orthology, IEA based on HMOX1 (Hsa)
- hmox1b (heme oxygenase 1b): marker via orthology, IEA based on HMOX1 (Hsa)
- icam3 (intercellular adhesion molecule 3): marker via orthology, IEA based on Icam1 (Rno)
- lpcat1 (lysophosphatidylcholine acyltransferase 1): implicated via orthology, IEA based on LPCAT1 (Hsa)
- mbl2 (mannose binding lectin 2): marker via orthology, IEA based on Sftpd (Rno); IEA based on MBL2 (Hsa) | implicated via orthology, IEA based on SFTPD (Hsa)
- ndst1a (N-deacetylase/N-sulfotransferase (heparan glucosaminyl) 1a): implicated via orthology, IEA based on Ndst1 (Mmu)
- ndst1b (N-deacetylase/N-sulfotransferase (heparan glucosaminyl) 1b): implicated via orthology, IEA based on Ndst1 (Mmu)
- nkx2-1 (NK2 homeobox 1): implicated via orthology, IEA based on NKX2-1 (Hsa)
- sftpba (surfactant protein Ba): implicated via orthology, IEA based on SFTPB (Hsa) | marker via orthology, IEA based on SFTPB (Hsa), Sftpb (Rno)
- sftpbb (surfactant protein Bb): implicated via orthology, IEA based on SFTPB (Hsa)
- si:ch73-208g10.1 (si:ch73-208g10.1): marker via orthology, IEA based on Icam1 (Rno)
- sod1 (superoxide dismutase 1, soluble): implicated via orthology, IEA based on SOD1 (Hsa)
- vegfaa (vascular endothelial growth factor Aa): implicated via orthology, IEA based on Vegfa (Mmu)
- vegfab (vascular endothelial growth factor Ab): implicated via orthology, IEA based on Vegfa (Mmu)

Further genes annotated to more specific terms (3):
col2a1a col2a1b ighmbp2

Disease: newborn respiratory distress syndrome
A respiratory failure that is characterized by deficiency of the surfactant coating the inner surface of the lungs, by failure of the lungs to expand and contract properly during breathing with resulting collapse, and by the accumulation of a protein-containing film lining the alveoli and their ducts.
Identifier: DOID:12716
Synonyms: NEONATAL RESPIRATORY DISTRESS; Neonatal Respiratory Distress Syndrome; pulmonary hypoperfusion syndrome of newborn; respiratory distress syndrome of newborn
Parent terms: is a respiratory failure; is a lung disease; is a Premature Infant Diseases
Child terms with annotated genes: autosomal recessive distal hereditary motor neuronopathy 1 (1); Hyaline Membrane Disease (2)
